Organism: Homo sapiens
Source: Enrichr library CellMarker Augmented 2021
Set type: marker genes of a cell type
Resource: http://biocc.hrbmu.edu.cn/CellMarker/

Genes (9):
KRT14, ITGB1, ALPG, SMN1, CD44, LGALS7, CDH3, MME, TP63

Set: Myoepithelial cell:Breast
